Organism: Homo sapiens
Source: Enrichr library PheWeb 2019
Set type: genes mapped to variants associated with a trait
Resource: http://pheweb.sph.umich.edu/

Genes (13):
- CLNK (cytokine dependent hematopoietic cell linker)
- GAK (cyclin G associated kinase)
- ST3GAL1 (ST3 beta-galactoside alpha-2,3-sialyltransferase 1)
- SDK1 (sidekick cell adhesion molecule 1)
- FAT2 (FAT atypical cadherin 2)
- SMIM14 (small integral membrane protein 14)
- FRMD4A (FERM domain containing 4A)
- MS4A6A (membrane spanning 4-domains A6A)
- SLCO3A1 (solute carrier organic anion transporter family member 3A1)
- STAT4 (signal transducer and activator of transcription 4)
- RYR3 (ryanodine receptor 3)
- AC023590.1
- SAMD12 (sterile alpha motif domain containing 12)

Set: Obstruction of bile duct
